endoplasmic reticulum calcium ion homeostasis
Gallus gallus, Gene Ontology annotations

Any process involved in the maintenance of an internal steady state of calcium ions within the endoplasmic reticulum of a cell or between the endoplasmic reticulum and its surroundings.

Identifier: GO:0032469
Synonyms: calcium ion homeostasis in endoplasmic reticulum; calcium ion homeostasis in ER; endoplasmic reticulum calcium ion concentration regulation; ER calcium ion concentration regulation; ER calcium ion homeostasis; regulation of calcium ion concentration in endoplasmic reticulum
Parent terms: is a intracellular calcium ion homeostasis
Child terms with annotated genes: positive regulation of endoplasmic reticulum calcium ion concentration (1); negative regulation of endoplasmic reticulum calcium ion concentration (3); smooth endoplasmic reticulum calcium ion homeostasis (1)
Aspect: biological process
Evidence codes: IBA biological aspect of ancestor; IEA electronic annotation

Genes annotated directly (4):
- CLCC1 (chloride channel CLIC like 1): involved in, IBA; IEA
- HERPUD1 (homocysteine inducible ER protein with ubiquitin like domain 1): involved in, IBA; IEA
- SELENOK (selenoprotein K): involved in, IBA
- TMCO1 (transmembrane and coiled-coil domains 1): involved in, IEA; IBA

Genes annotated directly: involved in, IEA (7):
- ATP2A2 (ATPase sarcoplasmic/endoplasmic reticulum Ca2+ transporting 2)
- BAK1 (BCL2 antagonist/killer 1)
- WFS1 (wolframin ER transmembrane glycoprotein)
- PACS2 (phosphofurin acidic cluster sorting protein 2)
- KCTD17 (potassium channel tetramerization domain containing 17)
- KCNK16 (potassium two pore domain channel subfamily K member 16)
- CCDC47 (coiled-coil domain containing 47)

Further genes annotated to more specific terms (4):
- DMTN (dematin actin binding protein)
- RAP1GDS1 (Rap1 GTPase-GDP dissociation stimulator 1)
- TGM2 (transglutaminase 2)
- THADA (THADA, armadillo repeat containing)
